Transcription factor: PAX7 (paired box 7)
Species: Homo sapiens
Database: ChEA3 tissue library, cervix
Content: genes co-expressed with the factor in samples of this tissue

Co-expressed genes (300):
CH17-224D4.1, CH17-224D4.2, IGKV1-39, IGHV4-4, IGHV3OR16-9, IGHV3-52, IGKV2D-30, IGHV3-43, IGKV2OR22-4, RP11-231N9.1, LGALS7, CH17-60O17.7, IGLV4-3, STUM, IGHV3OR16-7, IGHV3-71, IGLV8-61, IGKV3D-11, IGKV2-24, IGHV1-67, RP11-91J3.1, IGHV1-69-2, ADAMTS4, TRAJ46, IGHJ2,
IGHV3-74, IGHV3-21, EFS, AL049829.1, IGLV6-57, IGLV2-23, IGHV3-72, IGHM, RP11-428I12.1, TRBV6-6, IGHG2, IGLV2-8, IGHV3-6, TRBV20-1, GPR174, LLNLF-176F2.1, IGLV3-10, NFATC1, IGHV3-48, IGHV3OR16-10, BPIFA3, IGKV2-29, IGLJ3, H2AC9P, IGLV3-19,
IGLV3-21, LCN6, TRBJ2-7, LLNLF-173C4.2, IGHV4-28, SLC22A17, IGLV1-51, IGHV3OR16-8, TRBV6-7, IGLC3, IGHV3-73, TRBV2, IGHV3-36, ENPP7P12, RP11-293F5.8, PRDX3P4, TRAJ38, IGHV3-23, TRAJ5, PPP1R11P1, IGKV6D-21, C11orf96, IGHV6-1, TRAJ29, HCG4P11,
TAMALIN, BASP1P1, COL18A1, IGKV1-8, TRBV24-1, RP11-294C11.2, CRISPLD2, IGLV5-45, HBA2, IGHV3-29, TRBV15, PLA2G2A, IGKV2-28, ITPKB, IGHV1-14, CALB2, C2CD4B, IGHV4-39, IGLV1-40, IGHV3-30, SOD3, IGHV4-55, IGFBP5, TRAV8-4, IGKV3-20,
IGHV3-63, IGHV3-62, IGHA2, KCNA5, IGSF9B, NFATC2, CSF3, PTP4A3, IGHV4-59, PLLP, GIMAP3P, TRAJ50, IGHV3-7, XAGE1A, RPL32P1, PPEF2, IGHV4-34, IGHV1-3, TNXB, TRAV26-2, SHC2, CH17-212P11.8, AP1G2, WDR91, HAPLN3,
IGLV2-14, HEYL, APLNR, GFRA2, IGHV3-49, HAS1, TRBJ1-5, ESAM, CERS3, RP11-615I2.3, CD5, TGM2, KDM6B, NRSN1, TRAJ6, IGLV1-36, TRAJ7, PEBP1P3, TRAJ9, IGLC2, TRAJ36, IGHV7-27, IGHG1, VWA1, IGLV2-28,
TRAJ1, IGHV3-60, TRBV5-1, STAB1, TRBJ1-6, CD93, RP11-120K18.3, RP11-731D1.3, IGLV1-47, SLC6A1, TRAJ3, IGLV1-44, TP73, TRAJ13, ADAMTS9, IGHV5-78, IGHV2-5, CD3E, GPSM3, TNS1, RP11-486B10.4, EBF4, STK40, BRD7P1, IGLL5,
RP11-744O11.2, RP11-395I6.1, MYO3A, GPR15, COL5A3, ADAM8, ZFHX2, IGKV3-11, ZFP36, SPSB1, SLC17A9, TIFAB, C4B_2, PKD1P5, CD6, GJA4, IGHV1-58, MAP3K6, IGLV7-43, ABCA13, DYSF, IGHJ3P, NOTCH1, IGHV3-11, ZAP70,
IGLV4-69, H4C13, RP11-745K9.2, IGKV3D-7, USP17L16P, IGHV3-33, TRAV22, IGHV3-15, HLA-E, TRBV9, ROBO3, TNC, NOTCH3, IGHJ2P, ITGA7, SLCO6A1, TMC8, TRBV4-2, IGKV1D-35, LMNA, RP11-159H10.4, AC233755.2, ARID5A, H4C6, HIVEP3,
IGHV1OR15-9, SORBS1, FOSL2, PADI3, TRAJ23, ADGRB1, HIC1, SERPINB13, HBA1, PML, RP3-509L4.3, RELB, ZSCAN18, IGHV3-38, PPP1R16B, SAMD4A, PABPN1, IFFO2, AC104650.1, IGHV3-66, FCGBP, IGKV2D-29, IGHV5-51, ADAMTS2, IGKV2-40,
CTSG, PIGR, FGFR1, SELE, CSF2RBP1, PPP1R12B, PHLDB1, IGHV3-35, EEF1B2P8, JUN, FFAR3, SPARCL1, IGHV3-13, CASZ1, UBFD1P1, TMEM256P1, RP11-1094M14.8, DSG3, AQP1, WSCD2, RP4-654C18.1, PLEKHO2, RP11-34P13.16, C1QC, AC233755.1,
PTGDS, HIPK3, KDM4B, GRAP2, IGLC1, STING1, IGLV3-27, TRBV4-1, JUND, AKR1E2, LRRC4B, WBP1LP1, TOLLIP, PDLIM4, H3C11, WNT3A, PKP1, IGKV1D-43, IGHV4-61, DUOX1, PTX3, TRAV17, BTG2, KLF2, RAPGEF5
